nerve growth factor receptor activity (GO:0010465)
Homo sapiens, miEAA, GO Annotations indirect mature

microRNAs (10):
hsa-miR-1185-5p, hsa-miR-125b-5p, hsa-miR-181a-5p, hsa-miR-181b-5p, hsa-miR-181c-5p, hsa-miR-181d-5p, hsa-miR-218-5p, hsa-miR-222-3p, hsa-miR-34a-5p, hsa-miR-376a-3p
